Gene list: EGF-like, conserved site
Species: Homo sapiens
Database: Harmonizome dataset InterPro Predicted Protein Domain Annotations
Link: https://www.ebi.ac.uk/interpro/entry/IPR013032
Set type: protein domain
Association: protein-protein domain associations by sequence similarity to domain signatures
Measurement: association by computational motif search

Genes (191):
NOTCH4, CRELD1, VWDE, LTBP2, ADGRE1, NTNG1, TENM1, CRB1, ADGRL4, FBLN1, LRP2, CLEC18B, MUC12, MMRN1, EFEMP1, EGFLAM, VASN, DLL4, MUC13, DLK2, SVEP1, ATRAID, CLEC18C, NRG1, SNED1,
NTNG2, ADAM15, NPNT, FAT2, CCBE1, LRP1, EDIL3, LAMC1, FBLN7, CELSR1, NAGPA, EYS, BTC, WIF1, MATN3, EFEMP2, MATN4, HBEGF, FBLN5, AGRN, THBS2, NRG2, ZAN, THBD, ADAM32,
MEGF6, ATRN, PEAR1, EGF, TMEM8B, TGFA, SCARF1, NRG3, HSPG2, MEGF9, THBS3, EGFL7, COMP, IMPG2, TNC, HGFAC, HABP2, TENM3, LTBP1, VCAN, STAB1, FBN2, ADAM28, TNXB, DLL1,
FAT1, PLAT, F7, LAMB2, JAG1, MATN1, UMOD, NTN1, FBN3, MEGF8, MEGF10, TNN, F9, TIE1, PLAU, FAT3, MUC17, STAB2, HHIP, EGFL8, MATN2, SELP, LTBP4, THBS4, PAMR1,
ADAM33, LAMB3, TLL2, MSANTD3-TMEFF1, SELL, THBS1, ADAM23, LRP1B, TPO, HMCN1, LAMA3, CRIPTO, TEK, CELSR2, LOC100996763, CRELD2, NOTCH3, ADAM19, VLDLR, LDLR, GAS6, PROS1, F10, FAT4, TLL1,
SELE, DLL3, SLIT2, ADAM9, CD93, MASP1, CRB2, NELL1, CLEC18A, SUSD1, NRG4, ITGB8, ADAM21, DNER, NCAN, NOTCH1, NOTCH2, NID1, NELL2, EPGN, ATRNL1, TMEFF2, F12, TNR, SCARF2,
C1R, RELN, VWCE, ADAM8, ADAM22, EGFL6, SCUBE1, FBN1, PGAP6, ADAM30, SLIT1, VWA2, MEGF11, CELSR3, BCAN, AREG, LTBP3, SLIT3, NID2, CFC1, PROC, ITGB4, MFGE8, SCUBE2, LRP8,
LRP4, SCUBE3, ADAM11, BMP1, EREG, CFC1B, LAMB4, MASP2, CUBN, JAG2, FBLN2, LAMA5, PROZ, DLK1, TENM4, HEG1
